Organism: Homo sapiens
Source: Rat Genome Database disease ontology annotations
Evidence codes: IAGP association of genotype and phenotype

Genes annotated directly (1):
- PSMC3 (proteasome 26S subunit, ATPase 3): IAGP from ClinVar; IAGP from OMIM

Disease: Ebstein-Bezieau neurodevelopmental syndrome
A autosomal dominant intellectual developmental disorder characterized by neurodevelopmental delay, intellectual disability, and varying congenital malformations, most commonly skeletal and cardiac, that has material basis in heterozygous mutation in the PSMC3 gene on chromosome 11p13.
Identifier: DOID:0070693
Parent terms: is a autosomal dominant intellectual developmental disorder
